Organism: Gallus gallus
Source: Gene Ontology annotations
Aspect: biological process
Evidence codes: IBA biological aspect of ancestor; IDA direct assay; IEA electronic annotation

Genes annotated directly (1):
- CARNS1: involved in, IDA PMID:20097752; IEA; IBA

GO term: carnosine biosynthetic process
The chemical reactions and pathways resulting in the formation of the dipeptide beta-alanyl-L-histidine (carnosine).
Identifier: GO:0035499
Synonyms: carnosine anabolism; carnosine biosynthesis; carnosine formation; carnosine synthesis
Parent terms: is a amino acid biosynthetic process; is a carnosine metabolic process; is a carboxylic acid biosynthetic process
